Organism: Mus musculus
Source: Gene Ontology annotations
Aspect: cellular component
Evidence codes: EXP inferred from experiment; IBA biological aspect of ancestor; IDA direct assay; IEA electronic annotation; IPI physical interaction; ISO sequence orthology; ISS sequence or structural similarity; NAS non-traceable author statement

Genes annotated directly (59):
- Actb (actin, beta): located in, NAS PMID:9128241
- Actl6a (actin-like 6A): located in, NAS PMID:9128241
- Actl6b (actin-like 6B): located in, NAS PMID:9128241
- Ahctf1 (AT hook containing transcription factor 1): located in, IDA PMID:11952839; EXP PMID:23499022; IEA; ISO
- Akap8 (A kinase anchor protein 8): is active in, IBA | located in, IDA PMID:16751186; IEA; ISO
- Akap8l (A kinase anchor protein 8-like): is active in, IBA | located in, IDA PMID:16391387; IEA; ISO
- Alox5 (arachidonate 5-lipoxygenase): located in, EXP PMID:7629107; IEA; ISO
- Anp32a: located in, IPI with UniProtKB:P54253 PMID:9353121
- Anxa2 (annexin A2): located in, NAS PMID:23415230
- Arid2 (AT-rich interaction domain 2): located in, NAS PMID:9128241
- Atf6b (activating transcription factor 6 beta): located in, ISS
- Atxn1 (ataxin 1): located in, ISO; ISS; IEA
- Brd7 (bromodomain containing 7): located in, NAS PMID:9128241
- Cebpb (CCAAT/enhancer binding protein beta): located in, IDA PMID:21122806; ISO; IEA
- Cxxc1 (CXXC finger protein 1): located in, IDA PMID:12200428
- Ercc8 (excision repaiross-complementing rodent repair deficiency, complementation group 8): located in, ISO; ISS; IEA
- Fign (fidgetin): located in, IDA PMID:16751186; IEA
- Fos (Fos proto-oncogene, AP-1 transcription factor subunit): located in, ISO; IEA
- Gmcl1 (germ cell-less, spermatogenesis associated 1): located in, IDA PMID:11591818; IEA
- Hes1 (hes family bHLH transcription factor 1): located in, ISO; IEA
- Hltf (helicase-like transcription factor): located in, NAS PMID:23415230
- Kat8 (K(lysine) acetyltransferase 8): located in, IDA PMID:21746928
- Lmnb1 (lamin B1): located in, IDA PMID:20153721; ISO; IEA
- Maea (macrophage erythroblast attacher): located in, EXP PMID:17071116; IEA; ISO
- Mbd1 (methyl-CpG binding domain protein 1): located in, IDA PMID:15777793; IEA; ISO
- Nufip1: located in, IEA; ISO; ISS PMID:10556305
- Numa1: located in, IDA PMID:11092755; IEA; ISO
- Paxip1 (PAX interacting (with transcription-activation domain) protein 1): located in, EXP PMID:10908331; EXP PMID:19124460; IEA
- Pbrm1 (polybromo 1): located in, NAS PMID:9128241
- Phf10 (PHD finger protein 10): located in, NAS PMID:9128241
- Phf5a (PHD finger protein 5A): located in, IDA PMID:12054543
- Pias4 (protein inhibitor of activated STAT 4): located in, IDA PMID:11731474
- Pml (promyelocytic leukemia): located in, IDA PMID:15252119; IEA; ISO
- Prkcd (protein kinase C, delta): located in, IDA (part of 2-cell stage embryo) PMID:10882525
- Prkcz (protein kinase C, zeta): located in, IDA (part of 4-8 cell stage embryo) PMID:10882525
- Prpf40a (pre-mRNA processing factor 40A): located in, IDA PMID:16391387; IEA; ISO
- Psma6 (proteasome subunit alpha 6): located in, IDA PMID:10852819
- Pspc1 (paraspeckle protein 1): located in, EXP PMID:15140795; EXP PMID:16641145; IEA
- S100a10 (S100 calcium binding protein A10 (calpactin)): located in, NAS PMID:23415230
- Satb1 (special AT-rich sequence binding protein 1): located in, IDA PMID:15851481; ISO
- Scaf8 (SR-related CTD-associated factor 8): located in, EXP PMID:9528809; ISS; IEA; ISO
- Sf3b1 (splicing factor 3b, subunit 1): located in, IDA PMID:20153721
- Sfpq (splicing factor proline/glutamine rich (polypyrimidine tract binding protein associated)): located in, EXP PMID:21680841; IEA; ISO
- Smarca4: located in, NAS PMID:9128241
- Smarcb1 (SWI/SNF related BAF chromatin remodeling complex subunit B1): located in, NAS PMID:9128241
- Smarcc1 (SWI/SNF related BAF chromatin remodeling complex subunit C1): located in, NAS PMID:9128241
- Smarcc2 (SWI/SNF related BAF chromatin remodeling complex subunit C2): located in, NAS PMID:9128241
- Smarcd1 (SWI/SNF related BAF chromatin remodeling complex subunit D1): located in, NAS PMID:9128241
- Smarcd2 (SWI/SNF related BAF chromatin remodeling complex subunit D2): located in, NAS PMID:9128241
- Smarce1 (SWI/SNF related BAF chromatin remodeling complex subunit E1): located in, NAS PMID:9128241
- Smc3 (structural maintenance of chromosomes 3): located in, ISS (existence overlaps interphase); IEA; ISO
- Sorbs1 (sorbin and SH3 domain containing 1): located in, IDA PMID:15777793; IEA
- Sptbn4 (spectrin beta, non-erythrocytic 4): located in, IEA; ISO; ISS PMID:11294830
- Srrm1: located in, IEA; ISO; ISO PMID:9531537
- Tep1 (telomerase associated protein 1): located in, IEA; ISO PMID:7876352
- Uhrf1 (ubiquitin-like, containing PHD and RING finger domains, 1): located in, IDA PMID:14993289
- Xpot: is active in, IBA
- Yy1 (YY1 transcription factor): located in, EXP PMID:19786570; IEA; ISO
- Zfp326 (zinc finger protein 326): located in, IDA (part of fibroblast) PMID:9809746; IEA

Genes annotated directly: located in, ISS; IEA; ISO (22):
Atxn3 Atxn7 Cenpw Cfl1 Chmp1a Dcaf7 Dgkq Dnmt3a Hat1 Hnrnpu Iffo1 Kin Krt18 Lmna Lrif1 Morc2a Morc3 Nsmf Ogg1 Phb2 Ruvbl1 Zfp703

Genes annotated directly: located in, IEA (7):
Btbd35f1 Cfl2 Ndn Phactr3 Satb2 Tgfb1i1 Thoc1

Genes annotated directly: located in, ISO (20):
Ar Bcl11a Blm Cebpa Csnk2b Ddx39b Dntt Gfi1 Gfi1b Hnrnpa2b1 Hnrnpm Kif4 Mat1a Morc2b Npm1 Rgs12 Rnasel Runx1t1 Stag2 Vdr

Genes annotated directly: located in, IEA; ISO (18):
- Cask (calcium/calmodulin dependent serine protein kinase)
- Matr3 (matrin 3)
- Smc1a (structural maintenance of chromosomes 1A)
- Atn1 (atrophin 1)
- Arfgef1 (ARF guanine nucleotide exchange factor 1)
- Men1 (multiple endocrine neoplasia 1)
- Basp1 (brain abundant, membrane attached signal protein 1)
- Cenpf (centromere protein F)
- Stag1 (STAG1 cohesin complex component)
- Enc1 (ectodermal-neural cortex 1)
- Ghrhr (growth hormone releasing hormone receptor)
- Sparc (secreted acidic cysteine rich glycoprotein)
- Ppig (peptidyl-prolyl isomerase G (cyclophilin G))
- Cad (carbamoyl-phosphate synthetase 2, aspartate transcarbamylase, and dihydroorotase)
- Rad21 (RAD21 cohesin complex component)
- Trp53 (transformation related protein 53)
- Nono (non-POU-domain-containing, octamer binding protein)
- Clic4 (chloride intracellular channel 4)

Genes annotated directly: located in, ISS; IEA (5):
Krt8, Ruvbl2, Srpk1, Tenm1, Vim

Genes annotated directly: located in, ISS; ISO (4):
Pola1, Snw1, Ncor2, Hlcs

Complexes and other annotated entities (3):
- Polybromo-associated SWI/SNF ATP-dependent chromatin remodeling complex, ACTL6A variant: located in, NAS PMID:9128241
- SMARCA3 - Annexin A2 - S100-A10 complex: located in, NAS PMID:23415230
- Polybromo-associated SWI/SNF ATP-dependent chromatin remodeling complex, ACTL6B variant: located in, NAS PMID:9128241

GO term: nuclear matrix
A dynamic, proteinaceous framework within the nucleus of eukaryotic cells, composed of proteins and RNA, that provides structural support for chromatin organization, gene regulation, and nuclear processes.
Identifier: GO:0016363
Synonyms: nucleoskeleton
Parent terms: is a cellular anatomical structure; part of nuclear lumen
